Organism: Homo sapiens
Source: miEAA, miRWalk GO mature

microRNAs (9):
hsa-let-7b-5p, hsa-miR-124-3p, hsa-miR-125a-3p, hsa-miR-192-5p, hsa-miR-197-3p, hsa-miR-215-5p, hsa-miR-218-5p, hsa-miR-335-5p, hsa-miR-373-3p

microRNA set: GO0034464 bbsome
